# rRNA (uridine-2'-O-ribose)-methyltransferase activity

Organism: Danio rerio
Source: Gene Ontology annotations
Aspect: molecular function
Evidence codes: IEA electronic annotation; ISS sequence or structural similarity

Catalysis of the reaction: a uridine in rRNA + S-adenosyl-L-methionine = a 2'-O-methyluridine in rRNA + S-adenosyl-L-homocysteine + H+.

Genes annotated directly (2):
- mrm3a (mitochondrial rRNA methyltransferase 3a): enables, ISS; IEA
- mrm3b (mitochondrial rRNA methyltransferase 3b): enables, ISS; IEA

Identifier: GO:0008650
Synonyms: rRNA (uridine-2'-O-)-methyltransferase activity
Parent terms: is a rRNA (uridine) methyltransferase activity; is a RNA 2'-O-methyltransferase activity
